# neuron projection organization

Organism: Homo sapiens
Source: miEAA, miRPathDB GO Biological process mature

microRNAs (10):
- hsa-let-7a-2-3p
- hsa-let-7g-3p
- hsa-miR-125b-1-3p
- hsa-miR-133a-3p
- hsa-miR-133b
- hsa-miR-153-3p
- hsa-miR-21-5p
- hsa-miR-223-3p
- hsa-miR-448
- hsa-miR-451a
